EN2 (engrailed homeobox 2)
Homo sapiens, ChEA3 tissue library, upper GI

Content: genes co-expressed with the factor in samples of this tissue

Co-expressed genes (300):
RP11-136C24.3, GAPDHP2, TPT1P1, TUBG1P, RAC1P1, FOXI2, LOXHD1, THSD7B, RP1-97D16.1, RP11-416H1.1, DCDC2B, ADAM18, ACTN3, GRM2, PPIAL4G, RP5-1107A17.2, RP11-814E24.1, RPL7AP14, NPM1P21, NPM1P46, NOTCH2P1, FAM120C, RP11-307P22.1, NKX2-1, ZMYM3,
CRYGD, POU3F1, CLYBL, BORCS7-ASMT, MROH7, LIN28A, UBALD2, RP11-415K20.1, HMGB3P20, NPM1P8, PNKDP1, PRMT8, AC073065.3, UNC93B6, BTBD19, ZNF280C, SPATA2, ENPP7P8, GUCY2F, POU6F2, RAB23, RP11-90D4.4, FKBP1C, GOLGA6L7, ZNF609,
RMND1, RP11-883G10.1, FAM181B, OR7E59P, AKIP1, HOOK1, STX18, MDC1, HOXB13, PRRT1, CYP2T1P, PGPEP1, RPL22P11, RP11-697N18.1, TXNRD3, SORCS2, HLA-V, SNX27, AC013439.4, PITPNM1, MARCHF5, MRPL48, B3GALNT2, WFDC8, BCAT2,
PUDP, TIGIT, TSGA10, STX2, UBA6, SPATA33, RASL10B, SCN1A, DLGAP3, NUPR1, RASL11A, ABHD15, EVA1C, ZNF226, RSPO1, POU2F1, ST6GAL2, SLC15A4, DLAT, AC021106.1, KRABD1, MTA1, KRABD5, PAPOLA, RP11-361M4.1,
NOL11, MTND6P18, FAM167A, PALS1, CSMD3, CCDC60, RPS3AP44, HSP90AB3P, SFXN3, GLMP, RPL23AP18, PWWP2B, EMC8, SLC27A4, UBE3D, CCDC144NL, STK31, SLC27A1, RPL21P17, FAM169BP, TPGS2, FLRT2, CFAP95, AL353662.1, TCF12,
LYPLA1, ZNF585B, RP11-492D6.3, SLC1A1, RNF181, TMEM116, SMIM20, WNT2B, PNCK, PLPP4, INTS12, AC013267.1, ACP6, TARM1, KANK3, USP9YP4, AZIN1, SOX13, TDP1, TMIE, PHYHIPL, SRGAP2D, MAML3, AC079248.1, TOMM20,
DLG5, RGS14, MTCYBP18, RP5-864K19.6, PZP2P, NDUFB4P11, ZNF438, AOC1, AC004386.4, SKA3, FAM9A, PLPP6, NLRP11, CMC2, AP2A2, NLRP14, HNRNPCL1, PYURF, CIBAR2, SERTAD4BP, OTP, IFIT1, CRISP1, RP11-252O18.3, CA5BP1,
RPS17P14, ITGB6, UFC1, LRTM2, AC000081.2, RP11-35D5.4, GRHL2, RP11-407N8.4, TONSL, TAF12, ANKRD30BP1, NXF3, ANKRD34C, EMID1, FDPSP3, ZPBP, WEE2, NIFKP7, TRIT1, KCNG1, VPS41, FHOD1, NXT2, MOCS3, ZNF677,
KCNJ6, PHKB, RNF170, RP11-83M16.4, PSTPIP2, WDR75, INKA2, ADGRF2P, NIPSNAP1, ATP5PD, SSBP4, MORC2, MAN2B1, CCSAP, ASB11, FBXO11, IDH3G, FASLG, NLRP8, RP11-298A10.1, TRIP4, RP3-466I7.1, HDAC11, RAVER2, CHPF,
ZNRF3, CABP1, SMNDC1, GPR15LG, SH3KBP1, ZNF813, RPS10P2, MICAL1, FAM131A, LYPD1, SMS, TRIM26, SLC5A4P1, TXN, SLC16A2, PTPA, MEX3C, DVL2, ZNF503, RP11-397E7.1, RPL27AP5, GTF2H1, CD300E, TNIP3, TYW1,
SPOPL, GABRA2, SH2D7, AMZ1, RP11-208P4.1, BAMBI, GBX2, MARCHF10, LAGE3, TREML2, RP11-709P2.1, CASP9, RP11-290L7.5, ATP6V0C, CCDC74A, INSYN2A, PLEKHM3, ABCD2, CTBP1, TCEAL1, EDA2R, RORB, HPCAL1, POLR3F, SLC5A12,
RPAP1, CTD-2194F4.2, CIB2, PNPLA8, SLC31A1, CHMP1B, NCAN, UQCC4, NDUFB5P1, POLR2M, AVPI1, SUPT5H, PYROXD2, OR7E162P, CCDC106, KCNH3, SIM1, CLDN10, FAAP24, TEAD3, SINHCAF, ALYREF, SCFD2, GABRA4, DGCR2
